# phosphatidylethanolamine metabolic process

Organism: Rattus norvegicus
Source: Gene Ontology annotations
Aspect: biological process
Evidence codes: IDA direct assay; IEA electronic annotation; ISO sequence orthology; ISS sequence or structural similarity

The chemical reactions and pathways involving phosphatidylethanolamine, any of a class of glycerophospholipids in which a phosphatidyl group is esterified to the hydroxyl group of ethanolamine. It is a major structural phospholipid in mammalian systems. It tends to be more abundant than phosphatidylcholine in the internal membranes of the cell and is an abundant component of prokaryotic membranes.

Genes annotated directly (7):
- Pla2g2a (phospholipase A2 group IIA): involved in, ISS; IEA; ISO
- Etnppl (ethanolamine-phosphate phospho-lyase): acts upstream of or within, ISO
- Pla2g2d (phospholipase A2, group IID): involved in, ISO
- Pla2g10 (phospholipase A2, group X): involved in, ISS; ISO
- Lipc (lipase C, hepatic type): involved in, IDA PMID:2223857
- Pla2g3 (phospholipase A2, group III): involved in, IEA; ISO
- Lpin1 (lipin 1): involved in, IEA; ISO

Further genes annotated to more specific terms (21):
Abhd4, Alox15, Cept1, Chka, Chkb, Etnk1, Etnk2, Naaa, Napepld, Pcyt2, Pemt, Pisd, Pla2g15, Pla2g4e, Pla2g6, Plaat1, Plaat3, Plaat5, Plb1, Pnpla8, Selenoi

Identifier: GO:0046337
Synonyms: phosphatidylethanolamine metabolism
Parent terms: is a glycerophospholipid metabolic process
Child terms with annotated genes: phosphatidylethanolamine biosynthetic process (9); phosphatidylethanolamine catabolic process (5); N-acylphosphatidylethanolamine metabolic process (7)
